Set: adipor2
Species: Homo sapiens
Database: Harmonizome dataset GeneRIF Biological Term Annotations
Description: adiponectin receptor 2. The adiponectin receptors, ADIPOR1 (MIM 607945) and ADIPOR2, serve as receptors for globular and full-length adiponectin (MIM 605441) and mediate increased AMPK (see MIM 602739) and PPAR-alpha (PPARA; MIM 170998) ligand activities, as well as fatty acid oxidation and glucose uptake by adiponectin (Yamauchi et al., 2003 [PubMed 12802337]).[supplied by OMIM, Mar 2008] (NCBI Entrez Gene Database, 79602)
Set type: biological term
Association: gene-biological term associations from literature-supported statements describing functions of genes
Measurement: association by literature curation

Genes (17):
- ADIPOQ (adiponectin, C1Q and collagen domain containing)
- ADIPOR1 (adiponectin receptor 1)
- ADIPOR2 (adiponectin receptor 2)
- APPL1 (adaptor protein, phosphotyrosine interacting with PH domain and leucine zipper 1)
- ATF3 (activating transcription factor 3)
- CXCL8 (C-X-C motif chemokine ligand 8)
- FOXO1 (forkhead box O1)
- IGF1R (insulin like growth factor 1 receptor)
- IL6 (interleukin 6)
- INS (insulin)
- LEPR (leptin receptor)
- LHCGR (luteinizing hormone/choriogonadotropin receptor)
- MIR150 (microRNA 150)
- PRKAA1 (protein kinase AMP-activated catalytic subunit alpha 1)
- PRKAA2 (protein kinase AMP-activated catalytic subunit alpha 2)
- RETN (resistin)
- TNF (tumor necrosis factor)
